# IRF3 (interferon regulatory factor 3)

Organism: Homo sapiens
Source: ChEA3 tissue library, heart
Content: genes co-expressed with the factor in samples of this tissue

Co-expressed genes (300):
ZNF665, DTD1, CAMK1D, ACSL5, AC009237.8, ABAT, PHF11, PHTF1, SHOX, LRRK2, CHCHD7, TMEM41A, KATNIP, CFAP251, PTDSS1, FJX1, PAK2, CYB5R4, SRA1, SBNO1, RP11-722G7.1, GRK2, KIAA1671, NAP1L4, HERC2P3,
CMTM6, NOTCH4, CXXC4, NHSL1, PLEKHA6, THBS3, MELK, BCL2L1, DLEC1, EHMT1, TINCR, B2M, HBD, MYL6, SYNPO2, RPL21, FCGR2A, C11orf86, CATSPER4, RNF5P1, CT47A12, HNRNPABP1, SAP18P2, NANOS2, TRAV38-1,
BTF3P14, NLRP13, AC092066.6, MBD3L1, RP11-812E19.14, MRM3P1, KB-1183D5.16, IGLCOR22-2, RP4-666O22.3, AC005077.5, ENSAP3, RP11-209A2.1, LONRF2P2, ZNF317P1, RP11-281O15.5, APOBEC1, CYP2AC1P, OR10K2, HBBP1, RP11-1084J3.1, EIF4A1P9, RP11-81M19.3, RP1-102E24.9, RPL5P33, SPMAP2,
RPSAP75, AC004006.2, PPIAP14, ZNRF2P3, RPL7P59, TLX2, RP13-88F20.1, RP4-595K12.1, CNN3P1, RP11-440G2.2, BX842568.4, TRAV22, SMR3B, LDHAL6DP, BPIFA3, AC079922.2, RP11-434H6.2, RPL26P20, SP3P, CTD-3222D19.2, GPR15LG, RP5-837I24.5, FABP5P1, RPS3AP33, RP11-807E13.3,
AC116050.1, TRIM80P, RP11-346C16.2, AC005534.6, RP1-319M7.2, TSPAN16, ATP5F1AP7, DNM1P28, RP11-466F5.4, RP11-281J9.1, CICP19, KB-1592A4.16, RP11-51L5.7, KLF2P2, RP11-178C3.8, RP4-791C19.1, AL022578.1, DNAJA1P4, CA15P2, AC002553.4, KB-1589B1.4, RP11-267M23.6, RPL26P30, RP11-407P2.1, SCRT1,
TMIGD1, TRIM40, OR13D1, RP11-290P14.2, HNRNPA1P9, SUMO2P17, ATP5MC1P4, REXO1L12P, RP11-114H24.4, RP11-475E11.9, EEF1A1P2, CLDND2, TPT1P4, C19orf48P, AC073055.2, AC004870.5, RP11-468E2.6, AC004158.1, HES5, RP4-559A3.7, RP11-93O17.2, DUSP15, RP13-395E19.4, RETN, KRT20,
MTATP6P19, ZGPAT, RP5-1092L12.2, ALPI, LRRC26, CEACAM7, GUCA2A, HSPE1P19, SETP5, BIN2P2, FAHD2P1, PROCA1, RP11-416A17.1, MAGED4, MTND2P5, CTD-2006C1.13, MRPL55, ZNF324B, MUC17, VCX3B, SLC26A3, MAGEC3, AQP8, MUC2, RP11-1082L8.1,
HSPE1P8, RPS3AP12, SIAE, PGC, AD000671.6, CLCA1, PRAC2, MTND5P12, RP11-478C6.1, POM121L6P, H4C15, SCUBE2, FAM221B, RP11-196G11.1, SOX3, SLC13A2, ELAVL3, AL358852.1, KCTD9P2, ARIH2OS, CEACAM5, AHSP, PPM1N, PUS1, PLA2G1B,
RPL35P2, RP11-729L2.2, TNFSF9, RP11-104G3.7, KRT8P26, RANBP1, IGHV4-59, RP11-493G17.4, CTD-2554C21.1, LRRC31, TUBB8P6, ZNF628, HMGN1P14, AC091493.1, IL32, C19orf73, MMP13, AURKB, RP11-108O10.8, GLULP5, AC115617.2, RP11-561N12.5, TMEM45B, WBP1, RP4-569D19.5,
RPL21P5, C2CD4B, SLC7A9, SACK1E, ADRB2, CSKMT, RPLP0P11, SEMA4A, SAXO1, RP11-673D15.8, CXCR3, RP11-467H10.1, RP11-272G22.2, TAF1L, USP43, RPL13P, UBBP3, AC002310.13, RP11-47A17.2, DBP, ABCB5, SPANXD, SPMIP9, MAGEB2, GBP1P1,
RHBDF1P1, SEPTIN7P9, RP11-669B18.1, RANP5, RPL12P25, H3C10, RP11-295B17.6, IMMP1LP1, CLRN3, EIF5A2P1, FGF3, RP11-20I23.3, RP11-446E24.4, HS3ST6, MOGAT2, DRD4, RPSAP57, CTD-2553L13.7, RPL17P11, ANKRD37, CD69, RPL21P13, RP11-168P6.2, EVPLL, PIGR,
PDCL2, SPMAP2L, TUBB4BP3, RP11-77P16.1, RPL23AP3, NEK8, MUC12, UBE2CP2, AC079305.5, KLF17, CCDC92B, NKX2-4, SEPTIN7P8, MAGEA9, PRTN3, B9D1, CYB5D2, H2AC17, RP1-161C16.1, SEPTIN1, TOR2A, AC079807.1, RP11-459A10.1, RP11-810H18.1, RP11-467N20.7
